Disease: growth hormone insensitivity syndrome with immune dysregulation 2
Species: Caenorhabditis elegans
Database: Alliance of Genome Resources disease annotations
Description: A syndrome that is characterized by short stature due to insensitivity to growth hormone and that has material basis in heterozygous mutation in the STAT5B gene on chromosome 17q21.
Identifier: DOID:0080837
Synonyms: GHISID2; growth hormone insensitivity syndrome with immune dysregulation 2, autosomal dominant; growth hormone insensitivity with immune dysregulation 2; growth hormone insensitivity with immune dysregulation 2, autosomal dominant
Parent terms: is a autosomal dominant disease; is a Growth Hormone Insensitivity with Immune Dysregulation
Evidence codes: IEA electronic annotation

Associated genes (1):
- sta-1 (Signal transducer and activator of transcription 1): implicated via orthology, IEA based on STAT5B (Hsa)
